# H3K4me1_CH12.LX_mm9_4 (part 1 of 3)

Organism: Mus musculus (genes given as human orthologs)
Source: Harmonizome dataset ENCODE Histone Modification Site Profiles
Set type: histone modification site profile
Association: gene-histone modification site profile associations by modification of histone near gene in cell line
Measurement: histone DNA-binding by ChIP-seq

Genes (8511):
A3GALT2 A4GALT AAAS AACS AAMDC AANAT AAR2 AARS1 AARS2 AARSD1 AASDH AASDHPPT AATF ABCA1 ABCA17P ABCA3 ABCA4 ABCA5 ABCA6 ABCA7 ABCA8 ABCA9 ABCB1 ABCB10 ABCB4
ABCB6 ABCB9 ABCC1 ABCC10 ABCC4 ABCC5 ABCC6 ABCF1 ABCF2 ABCF3 ABCG1 ABCG2 ABHD1 ABHD10 ABHD11 ABHD12B ABHD14A ABHD14B ABHD15 ABHD16B ABHD18 ABHD3 ABHD4 ABHD5 ABHD6
ABHD8 ABI1 ABI2 ABL1 ABL2 ABLIM2 ABLIM3 ABRA ABRACL ABTB1 ABTB2 ABTB3 ACAA1 ACAA2 ACAD10 ACAD11 ACAD8 ACADS ACADSB ACADVL ACAP3 ACAT1 ACAT2 ACBD3 ACBD5
ACBD6 ACBD7 ACCS ACD ACE ACER1 ACER2 ACER3 ACHE ACKR4 ACLY ACO1 ACOD1 ACOT1 ACOT2 ACOT7 ACOT8 ACOT9 ACOX3 ACP1 ACP2 ACP3 ACP6 ACSBG1 ACSBG2
ACSF3 ACSL1 ACSL3 ACSL5 ACSM1 ACSM5 ACSS1 ACSS2 ACTA2 ACTBL2 ACTG2 ACTL6A ACTN1 ACTN3 ACTN4 ACTR1B ACTR3B ACTR5 ACTR6 ACTR8 ACTRT3 ACVR1B ACVR2B ACY1 ACY3
ACYP1 ADA ADAM11 ADAM15 ADAM19 ADAM1A ADAM1B ADAM2 ADAM3A ADAM8 ADAMTS10 ADAMTS13 ADAMTS4 ADAMTS6 ADAMTS7 ADAMTSL2 ADAMTSL5 ADAP1 ADARB1 ADAT2 ADAT3 ADCK1 ADCK2 ADD1 ADD3
ADGRB2 ADGRE1 ADGRE5 ADGRG1 ADGRG5 ADH5 ADHFE1 ADI1 ADIPOQ ADIPOR1 ADISSP ADM2 ADNP ADNP2 ADORA2B ADPGK ADPRH ADPRS ADRM1 ADSS1 ADTRP AEN AFAP1 AFAP1L1 AFDN
AFF3 AFG1L AFG2B AFG3L1P AFG3L2 AGA AGAP2 AGBL3 AGBL5 AGER AGFG1 AGFG2 AGK AGL AGMAT AGMO AGO1 AGO2 AGO3 AGO4 AGPAT2 AGPAT3 AGPAT4 AGPAT5 AGPS
AGRP AGT AGTPBP1 AGTRAP AHCTF1 AHCY AHSA2P AHSG AIFM1 AIFM2 AIFM3 AIG1 AIM2 AIPL1 AIRE AIRIM AIRN AJM1 AJUBA AK1 AK2 AK3 AK7 AK8 AKAIN1
AKAP1 AKAP10 AKAP11 AKAP13 AKAP14 AKAP19 AKAP3 AKAP7 AKAP8L AKAP9 AKIP1 AKIRIN1 AKNAD1 AKR1A1 AKR1B1 AKR1B10 AKR7A2 AKT1 AKTIP ALAD ALAS1 ALCAM ALDH16A1 ALDH1A1 ALDH1A2
ALDH1B1 ALDH3A1 ALDH3A2 ALDH3B1 ALDH4A1 ALDH5A1 ALDH6A1 ALDH8A1 ALDOA ALDOC ALG1 ALG10B ALG11 ALG12 ALG13 ALG14 ALG3 ALG8 ALG9 ALKBH2 ALKBH3 ALKBH4 ALKBH5 ALKBH6 ALKBH7
ALOX15 ALOX15B ALOX5 ALOX5AP ALOXE3 ALPI ALPK1 ALPL ALS2 AMBRA1 AMDHD1 AMER3 AMIGO1 AMIGO3 AMMECR1L AMN1 AMPH AMT AMZ2 ANAPC1 ANAPC15 ANAPC16 ANAPC2 ANAPC4 ANAPC5
ANAPC7 ANGEL1 ANGPT1 ANGPT2 ANGPT4 ANGPTL2 ANGPTL4 ANGPTL6 ANK2 ANKFY1 ANKK1 ANKLE2 ANKRA2 ANKRD10 ANKRD12 ANKRD13B ANKRD13C ANKRD13D ANKRD17 ANKRD2 ANKRD22 ANKRD24 ANKRD26 ANKRD27 ANKRD28
ANKRD29 ANKRD34C ANKRD37 ANKRD39 ANKRD42 ANKRD44 ANKRD46 ANKRD52 ANKRD54 ANKRD55 ANKRD6 ANKRD9 ANKS1A ANKUB1 ANKZF1 ANLN ANO10 ANO6 ANO8 ANP32B ANP32E ANTKMT ANXA1 ANXA11 ANXA4
ANXA5 ANXA7 AOAH AOX1 AP1AR AP1G1 AP1G2 AP1M2 AP1S1 AP2A1 AP2B1 AP2M1 AP3B1 AP3D1 AP3S1 AP3S2 AP4E1 AP5B1 AP5S1 AP5Z1 APAF1 APBA1 APBA3 APBB1 APBB1IP
APC APCS APEH APEX1 APH1A APH1B API5 APLF APLP2 APMAP APOA1 APOA2 APOBEC1 APOBEC4 APOBR APOD APOLD1 APOM APOO APP APPBP2 APRT APTX AQP11 AQP4
AQP6 AQP8 ARAF ARAP2 ARAP3 ARB2A ARCN1 AREL1 ARF1 ARF3 ARF4 ARF5 ARF6 ARFGAP1 ARFGAP2 ARFGAP3 ARFGEF1 ARFIP1 ARFIP2 ARG1 ARG2 ARHGAP1 ARHGAP10 ARHGAP11A ARHGAP15
ARHGAP17 ARHGAP18 ARHGAP19 ARHGAP20 ARHGAP22 ARHGAP23 ARHGAP24 ARHGAP26 ARHGAP33 ARHGAP35 ARHGAP39 ARHGAP4 ARHGAP45 ARHGAP8 ARHGAP9 ARHGDIA ARHGEF11 ARHGEF17 ARHGEF2 ARHGEF25 ARHGEF28 ARHGEF3 ARHGEF33 ARHGEF39 ARHGEF4
ARHGEF40 ARHGEF5 ARHGEF6 ARID1A ARID3C ARIH1 ARIH2 ARL10 ARL11 ARL13B ARL14EP ARL16 ARL2 ARL2BP ARL3 ARL4C ARL4D ARL5B ARL6IP4 ARMC1 ARMC10 ARMC2 ARMC5 ARMC6 ARMC7
ARMC9 ARMCX5 ARMCX6 ARMH1 ARMH3 ARPC1B ARPC4 ARPC5 ARPC5L ARPP19 ARRB2 ARRDC1 ARRDC2 ARRDC3 ARRDC5 ARSA ARSK ART1 ART5 ARTN ARV1 ARVCF AS3MT ASAH1 ASAP1
ASAP2 ASAP3 ASB1 ASB13 ASB15 ASB16 ASB3 ASB4 ASB6 ASB7 ASCC2 ASCC3 ASCL2 ASCL3 ASCL4 ASF1A ASF1B ASGR1 ASGR2 ASH1L ASH2L ASL ASPA ASPDH ASPM
ASPN ASPRV1 ASPSCR1 ASRGL1 ASS1 ASTE1 ASTL ATAD2 ATAD3A ATAT1 ATCAY ATF1 ATF2 ATF3 ATF4 ATF6 ATF6B ATF7 ATF7IP ATF7IP2 ATG10 ATG101 ATG12 ATG13 ATG14
ATG16L1 ATG16L2 ATG2A ATG2B ATG4D ATG5 ATG7 ATG9A ATG9B ATL1 ATL2 ATL3 ATM ATN1 ATOH8 ATOSA ATOSB ATOX1 ATP10D ATP13A1 ATP13A2 ATP13A3 ATP13A4 ATP1A1 ATP1A4
ATP1B2 ATP1B3 ATP23 ATP2A2 ATP2B4 ATP2C1 ATP4A ATP5F1A ATP5F1B ATP5F1E ATP5IF1 ATP5MC1 ATP5MC2 ATP5MC3 ATP5ME ATP5MF ATP5MG ATP5MJ ATP5PO ATP6V0A1 ATP6V0A2 ATP6V0B ATP6V0D1 ATP6V0E1 ATP6V0E2
ATP6V1B2 ATP6V1C1 ATP6V1G1 ATP6V1G2 ATP8A1 ATP8B3 ATP8B4 ATPAF1 ATPSCKMT ATR ATRAID ATRIP ATRN ATRNL1 ATXN10 ATXN2 ATXN2L ATXN3 ATXN7 ATXN7L2 AUH AURKAIP1 AURKB AVEN AVPI1
AVPR1B AXIN1 AXIN2 AXL AZIN1 AZIN2 B2M B3GALNT2 B3GALT2 B3GALT4 B3GALT5 B3GALT6 B3GAT3 B3GNT1 B3GNT5 B3GNT8 B3GNT9 B4GALT3 B4GALT6 B4GALT7 B9D1 BABAM1 BABAM2 BACC1 BACH1
BAD BAG1 BAG2 BAG6 BAK1 BANK1 BANP BAP1 BARD1 BARHL1 BATF BAX BAZ1B BBIP1 BBLN BBOF1 BBS1 BBS10 BBS12 BBS2 BBS4 BBS5 BBS7 BBS9 BBX
BCAM BCAP29 BCAR3 BCAS2 BCAS3 BCAT1 BCCIP BCDIN3D BCKDHA BCKDK BCL2 BCL2L1 BCL2L11 BCL2L13 BCL6B BCL7A BCL7B BCL7C BCL9 BCLAF1 BCO2 BCOR BCORL1 BCR BCS1L
BDH2 BDKRB2 BDP1 BEAN1 BECN1 BEGAIN BEND5 BET1 BEX3 BFAR BGLAP BHLHA15 BHLHE41 BICD2 BICRAL BIN1 BIRC3 BIRC5 BIVM BKGD BLK BLMH BLOC1S1 BLOC1S2 BLOC1S3
BLOC1S4 BLOC1S5 BLOC1S6 BLTP3B BLVRA BLVRB BLZF1 BMAL2 BMI1 BMP8B BMPR1A BMPR2 BMS1 BMX BNIP1 BNIP2 BNIP3 BNIPL BOD1 BOLA1 BOLA3 BORCS6 BPGM BPHL BPI
BPNT1 BPTF BRAF BRAP BRAT1 BRCA2 BRD1 BRD4 BRD7 BRF1 BRF2 BRI3BP BRICD5 BRINP2 BRK1 BRME1 BRMS1 BRMS1L BRPF3 BSCL2 BSDC1 BSND BST1 BST2 BTAF1
BTBD10 BTBD16 BTBD17 BTBD18 BTBD19 BTBD6 BTBD7 BTBD8 BTBD9 BTC BTD BTF3 BTG2 BTG3 BTLA BTN1A1 BTN2A2 BTNL10P BTNL2 BTRC BUB1 BUB1B BUB3 BUD13 BUD23
BZW1 C10orf88 C11orf24 C11orf42 C11orf58 C11orf65 C11orf68 C11orf71 C11orf86 C11orf91 C11orf97 C12orf56 C12orf60 C12orf71 C14orf93 C15orf40 C15orf61 C15orf62 C16orf46 C16orf78 C16orf86 C16orf90 C16orf96 C17orf100 C17orf107
C17orf58 C17orf78 C18ORF21 C18orf32 C18orf54 C19orf12 C19orf25 C19orf38 C19orf44 C19orf47 C19orf53 C19orf67 C19orf81 C1D C1GALT1 C1GALT1C1 C1orf116 C1orf146 C1orf159 C1orf174 C1orf198 C1orf216 C1orf35 C1orf50 C1orf53
C1orf54 C1QB C1QBP C1QL2 C1QL4 C1QTNF12 C1QTNF2 C1QTNF6 C1R C1RL C1S C2 C20orf173 C22orf23 C2CD2 C2CD2L C2CD3 C2CD4C C2CD5 C2orf68 C2orf69 C2orf76 C2orf81 C3 C3AR1
C3orf18 C3orf38 C3orf70 C4orf33 C4orf46 C5AR1 C5AR2 C5orf15 C5orf22 C5orf24 C5orf34 C5orf52 C5orf63 C6orf118 C6orf120 C6orf136 C6orf47 C6orf62 C6orf89 C7 C8G C8orf33 C8orf58 C8orf82 C9orf40
C9orf78 CA11 CA12 CA14 CAB39 CAB39L CABCOCO1 CABLES2 CABP1 CABP2 CABP4 CABYR CACFD1 CACNA1E CACNB1 CACNB2 CACNB3 CACNG1 CACNG8 CACTIN CACUL1 CACYBP CAD CADM3 CADM4
CAGE1 CALB2 CALCOCO1 CALCRL CALD1 CALHM1 CALHM5 CALHM6 CALM1 CALM2 CALM3 CALML5 CALR CALR3 CALU CALY CAMK1G CAMK2D CAMK2G CAMK2N1 CAMK2N2 CAMK4 CAMKK2 CAMKMT CAMLG
CAMSAP1 CAMSAP2 CAMTA1 CAMTA2 CAND2 CANT1 CAP1 CAPG CAPN10 CAPN12 CAPN15 CAPN3 CAPN5 CAPN7 CAPN8 CAPNS1 CAPRIN2 CAPS2 CAPSL CAPZA1 CARD14 CARD19 CARD6 CARF CARHSP1
CARM1 CARMIL1 CARMIL3 CARNMT1 CARS1 CARS2 CASD1 CASKIN2 CASP2 CASP3 CASP7 CASP8 CASP8AP2 CASP9 CAST CASTOR2 CATSPER2 CATSPERD CATSPERG CATSPERH CATSPERZ CAV2 CBARP CBFA2T2 CBFB
CBLB CBLL1 CBR3 CBR4 CBS CBX1 CBX6 CBX8 CBY1 CC2D1A CC2D1B CCAR1 CCBE1 CCDC102A CCDC107 CCDC110 CCDC112 CCDC116 CCDC117 CCDC12 CCDC124 CCDC126 CCDC127 CCDC134 CCDC137
CCDC138 CCDC14 CCDC142 CCDC146 CCDC15 CCDC150 CCDC157 CCDC167 CCDC17 CCDC170 CCDC171 CCDC174 CCDC18 CCDC180 CCDC184 CCDC190 CCDC191 CCDC22 CCDC25 CCDC28A CCDC28B CCDC30 CCDC32 CCDC34 CCDC39
CCDC40 CCDC42 CCDC43 CCDC51 CCDC57 CCDC61 CCDC62 CCDC63 CCDC66 CCDC69 CCDC71 CCDC71L CCDC74A CCDC78 CCDC80 CCDC83 CCDC85B CCDC85C CCDC86 CCDC87 CCDC9 CCDC91 CCDC92 CCDC93 CCDC97
CCHCR1 CCKAR CCL1 CCL17 CCL2 CCL20 CCL26 CCL3 CCL4 CCL8 CCM2 CCN1 CCN3 CCNB1 CCNB2 CCNC CCND1 CCND2 CCNDBP1 CCNE1 CCNF CCNH CCNI CCNJ CCNL1
CCNL2 CCNO CCNQP1 CCNT2 CCNY CCNYL1 CCP110 CCPG1 CCR1 CCR10 CCR2 CCR4 CCR5 CCR7 CCR9 CCRL2 CCS CCSER2 CCT4 CCT5 CCT6A CCT6B CCT7 CCT8 CCZ1
CD101 CD151 CD164 CD1D CD200 CD200R1 CD22 CD244 CD27 CD274 CD28 CD2BP2 CD300C CD300LB CD300LD CD320 CD33 CD37 CD38 CD3D CD3E CD3G CD40 CD5 CD53
CD55 CD59 CD6 CD68 CD69 CD72 CD74 CD81 CD82 CD84 CD8A CD8B CD9 CD93 CD96 CDC14A CDC16 CDC20 CDC23 CDC25B CDC25C CDC34 CDC37L1 CDC40 CDC42
CDC42BPA CDC42BPB CDC42BPG CDC42EP2 CDC42EP3 CDC42EP5 CDC42SE2 CDC50A CDC5L CDC6 CDC7 CDCA5 CDCA7 CDCA7L CDCA8 CDCP2 CDH12 CDH16 CDH23 CDH24 CDH5 CDH6 CDHR2 CDHR5 CDIN1
CDIP1 CDIPT CDK10 CDK11B CDK13 CDK14 CDK17 CDK18 CDK19 CDK2 CDK2AP2 CDK4 CDK5 CDK5RAP2 CDK5RAP3 CDK7 CDK8 CDKL1 CDKL2 CDKN1A CDKN1B CDKN2AIP CDKN2C CDKN3 CDPF1
CDR2 CDRT4 CDS2 CDSN CDV3 CDYL2 CEACAM1 CEACAM16 CEACAM20 CEBPD CEBPE CEBPG CEBPZ CECR2 CELA1 CELF1 CELF6 CEMIP2 CENATAC CENPA CENPB CENPC CENPE CENPF CENPH
CENPK CENPM CENPN CENPO CENPQ CENPS CENPT CENPU CENPV CEP112 CEP128 CEP131 CEP135 CEP15 CEP152 CEP162 CEP170B CEP19 CEP192 CEP20 CEP250 CEP295 CEP350 CEP41 CEP44
CEP55 CEP68 CEP70 CEP72 CEP76 CEP85 CEP85L CEP89 CEP95 CEP97 CERCAM CERS3 CERS4 CERS5 CES2 CETN1 CETN3 CFAP100 CFAP119 CFAP126 CFAP144P1 CFAP157 CFAP161 CFAP184 CFAP206
CFAP210 CFAP276 CFAP298 CFAP299 CFAP36 CFAP410 CFAP43 CFAP44 CFAP52 CFAP53 CFAP58 CFAP68 CFAP69 CFAP91 CFAP96 CFDP1 CFI CFL1 CFP CGN CGRRF1 CHAC1 CHAC2 CHAD CHADL
CHAF1B CHAMP1 CHCHD1 CHCHD10 CHCHD3 CHCHD5 CHCHD6 CHCHD7 CHCT1 CHD1L CHD3 CHD4 CHD6 CHD9 CHDH CHEK1 CHEK2 CHERP CHFR CHGB CHI3L1 CHID1 CHIT1 CHKA CHKB
CHLSN CHMP1A CHMP1B CHMP2A CHMP2B CHMP3 CHMP4B CHMP5 CHMP6 CHMP7 CHP1 CHPF CHPF2 CHRAC1 CHRM4 CHRNA10 CHRNA3 CHRNB4 CHRND CHST10 CHST11 CHST14 CHST15 CHST4 CHSY1
CHTF18 CHTOP CHUK CHURC1 CIAO1 CIAO2B CIAO3 CIAPIN1 CIB1 CIB3 CIBAR1 CIBAR2 CIC CIDEB CILP2 CIMAP3 CIMIP2B CIMIP6 CINP CIPC CIROZ CIRSR CISD1 CISH CITED1
CITED4 CIZ1 CKAP2L CKLF CKM CKMT2 CKS1B CKS2 CLASP2 CLBA1 CLCA2 CLCA3P CLCA4 CLCC1 CLCF1 CLCN2 CLCN4 CLCN6 CLCN7 CLCNKB CLDN23 CLDN25 CLDN9 CLEC11A CLEC12A
CLEC16A CLEC1A CLEC2D CLEC4A CLEC5A CLEC7A CLEC9A CLGN CLIC1 CLIC4 CLIC5 CLINT1 CLIP1 CLIP2 CLIP4 CLK1 CLK2 CLK3 CLK4 CLMB CLN3 CLN5 CLN6 CLPTM1L CLPX
CLSPN CLSTN1 CLTA CLTB CLTC CLUH CLYBL CMA1 CMBL CMC1 CMC2 CMIP CMPK1 CMPK2 CMSS1 CMTM3 CMTM4 CMTM6 CMTM7 CMTM8 CMTR1 CMTR2 CNBP CNDP2 CNEP1R1
CNGB3 CNIH1 CNIH2 CNKSR1 CNKSR3 CNMD CNN2 CNN3 CNNM4 CNOT11 CNOT12 CNOT2 CNOT3 CNOT4 CNOT6 CNOT7 CNPPD1 CNPY1 CNPY2 CNPY3 CNPY4 CNRIP1 CNTD1 CNTN2 CNTROB
COA3 COA4 COA6 COA7 COASY COBLL1 COG1 COG2 COG6 COG7 COL11A2 COL12A1 COL14A1 COL17A1 COL18A1 COL1A1 COL9A2 COMMD1 COMMD10 COMMD2 COMMD3 COMMD4 COMMD5 COMMD7 COMMD8
COMMD9 COMP COMTD1 COP1 COPA COPB1 COPB2 COPE COPG1 COPG2 COPRS COPS2 COPS4 COPS6 COPS7B COPS8 COPS9 COPZ1 COPZ2 COQ10A COQ10B COQ2 COQ3 COQ4 COQ5
COQ6 COQ7 COQ8B COQ9 CORO1C CORO2B CORO7 COTL1 COX11 COX14 COX15 COX16 COX17 COX18 COX19 COX5B COX6A1 COX6A2 COX6C COX7A1 COX7A2 COX7A2L COX8A COXFA4 COXFA4L2
COXFA4L3 CP CPAP CPED1 CPLANE1 CPLANE2 CPLX3 CPM CPNE2 CPNE3 CPNE5 CPOX CPPED1 CPQ CPSF1 CPSF3 CPSF4 CPSF6 CPT1A CPT1C CPT2 CR1L CR2 CRACR2B CRADD
CRAT CRB1 CRB3 CRBN CRCP CREB3 CREB3L1 CREB3L2 CREB3L4 CREB5 CREBBP CREBL2 CREBRF CREG1 CREG2 CRELD1 CRELD2 CRH CRHBP CRIM1 CRIPT CRK CRKL CRLF3 CRLS1
CRNKL1 CROCC CRPPA CRTC1 CRTC3 CRY1 CRYBG2 CRYGD CRYGN CRYL1 CRYZ CS CSDC2 CSE1L CSF1 CSF2 CSF2RA CSF3 CSGALNACT2 CSN3 CSNK1A1 CSNK1E CSNK1G1 CSNK1G2 CSNK2A2
CSRNP1 CSRP1 CST6 CST7 CSTA CSTF1 CSTF2 CSTF3 CSTPP1 CTBS CTC1 CTDP1 CTDSP2 CTDSPL2 CTH CTHRC1 CTNNAL1 CTNNB1 CTNNBIP1 CTNNBL1 CTNS CTPS1 CTRL CTSA CTSB
CTSC CTSD CTSE CTSH CTSL CTSS CTSW CTTNBP2NL CTU1 CTU2 CUBN CUEDC1 CUL1 CUL3 CUL4A CUL5 CUL7 CUTA CUTC CUX1 CWC15 CWC27 CWF19L1 CX3CL1 CXCL10
CXCL11 CXCL2 CXCL3 CXCL5 CXCR2 CXCR5 CXCR6 CXorf38 CXXC1 CXXC4 CXXC5 CYB561D1 CYB561D2 CYB5A CYB5B CYB5D1 CYB5D2 CYB5R1 CYB5R2 CYB5R3 CYB5R4 CYBC1 CYCS CYFIP1 CYFIP2
CYGB CYP1B1 CYP20A1 CYP27A1 CYP27B1 CYP2G1P CYP2U1 CYP2W1 CYP46A1 CYP4F11 CYP4F2 CYP4F3 CYP51A1 CYP8B1 CYREN CYRIA CYRIB CYSRT1 CYTH2 CYTH3 CYTIP CZIB D2HGDH DAB2 DACT2
DACT3 DAD1 DAG1 DAGLA DAGLB DAND5 DAO DAP DAPK2 DAPK3 DAPP1 DARS1 DARS2 DAXX DAZAP1 DAZAP2 DBH DBI DBN1 DBNL DBP DBR1 DBT DCAF1 DCAF10
DCAF12 DCAF15 DCAF17 DCAF5 DCAF7 DCAF8 DCBLD1 DCBLD2 DCDC2C DCK DCLRE1C DCP1A DCP1B DCP2 DCPS DCTN1 DCTN2 DCTN3 DCTN4 DCTN5 DCTN6 DCTPP1 DCUN1D2 DCUN1D3 DCXR
DDA1 DDAH2 DDB2 DDHD1 DDHD2 DDI2 DDIT3 DDIT4 DDIT4L DDN DDOST DDR1 DDRGK1 DDT DDX1 DDX10 DDX11 DDX17 DDX19B DDX20 DDX21 DDX23 DDX24 DDX27 DDX28
DDX39B DDX41 DDX46 DDX47 DDX49 DDX50 DDX51 DDX52 DDX54 DDX55 DDX56 DDX60 DECR1 DECR2 DEDD2 DEF6 DEF8 DEFB4A DEGS1 DEK DELE1 DENND10 DENND1A DENND1B DENND2A
DENND2B DENND2C DENND2D DENND6A DENND6B DENR DEPDC1B DEPDC5 DEPTOR DERA DESI2 DET1 DEUP1 DEXI DFFA DFFB DGAT1 DGAT2 DGCR2 DGCR6 DGKA DGKE DGKG DGKQ DGKZ
DGLUCY DGUOK DHCR24 DHCR7 DHDDS DHDH DHH DHODH DHPS DHRS1 DHRS11 DHRS13 DHRS3 DHRS4 DHRS7 DHRS7B DHRS9 DHX15 DHX16 DHX29 DHX30 DHX32 DHX33 DHX34 DHX35
DHX37 DHX38 DHX40 DHX58 DHX8 DIABLO DIAPH3 DICER1 DIO1 DIO2 DIP2A DIP2B DIS3 DIS3L DIS3L2 DISP2 DKK3 DKK4 DKKL1 DLAT DLEC1 DLG1 DLG2 DLG4 DLGAP3
DLGAP5 DLK2 DLL1 DLL3 DLL4 DLST DLX4 DMAC1 DMAC2 DMAC2L DMAP1 DMP1 DMPK DMRT1 DMTF1 DMTN DMXL1 DMXL2 DNA2 DNAAF1 DNAAF19 DNAAF2 DNAAF4 DNAAF5 DNAAF6
DNAAF9 DNAH1 DNAH2 DNAI1 DNAI2 DNAI4 DNAI7 DNAJA1 DNAJB1 DNAJB11 DNAJB12 DNAJB14 DNAJB2 DNAJB5 DNAJB6 DNAJB7 DNAJB9 DNAJC10 DNAJC12 DNAJC13 DNAJC14 DNAJC15 DNAJC16 DNAJC17 DNAJC18
DNAJC19 DNAJC21 DNAJC22 DNAJC27 DNAJC3 DNAJC30 DNAJC4 DNAJC5 DNAJC5B DNAJC7 DNAJC8 DNAJC9 DNAL1 DNAL4 DNALI1 DNASE1 DNASE2 DNASE2B DND1 DNLZ DNM1 DNM1L DNM2 DNM3OS DNMBP
DNMT1 DNMT3A DNMT3B DNPEP DNPH1 DNTTIP1 DNTTIP2 DOC2B DOCK2 DOCK4 DOCK6 DOCK9 DOHH DOK2 DOK3 DOK4 DOLK DOLPP1 DONSON DOP1A DOP1B DPAGT1 DPCD DPEP2 DPF3
DPH2 DPH3 DPH6 DPH7 DPM1 DPM2 DPM3 DPP3 DPP7 DPP8 DPP9 DPPA3 DPY19L3 DPY19L4 DPYSL5 DQX1 DR1 DRAP1 DRC10 DRC11 DRC2 DRC3 DRC4 DRC9 DRD5
DRG1 DRG2 DROSHA DSCC1 DSG2 DSN1 DSTN DSTYK DTD1 DTD2 DTHD1 DTNA DTNB DTNBP1 DTWD1 DTWD2 DTX2 DTX3 DTX3L DTX4 DTYMK DUS1L DUS2 DUS3L DUSP12
DUSP13B DUSP15 DUSP16 DUSP18 DUSP19 DUSP28 DUSP3 DUSP5 DUSP6 DUSP7 DUSP8 DUT DVL1 DVL2 DVL3 DXO DYDC1 DYM DYNC1H1 DYNC1LI1 DYNC2H1 DYNC2I1 DYNC2I2 DYNC2LI1 DYNLL1
DYNLRB1 DYNLRB2 DYNLT1 DYNLT2 DYNLT2B DYNLT4 DYNLT5 DYRK2 DYSF DZANK1 E2F1 E2F3 E2F7 E2F8 E4F1 EAPP EBF4 EBP EBPL ECD ECH1 ECHDC1 ECHDC2 ECHDC3 ECHS1
ECI1 ECI2 ECM1 ECSIT ECT2 ECT2L EDARADD EDC3 EDC4 EDEM2 EDEM3 EDF1 EDN1 EDN3 EDNRB EDRF1 EEA1 EED EEF1AKMT1 EEF1AKMT2 EEF1AKMT3 EEF1E1 EEF1G EEF2 EEF2KMT
EEFSEC EEIG1 EEIG2 EEPD1 EFCAB12 EFCAB3 EFCAB5 EFCAB7 EFHD1 EFHD2 EFNA1 EFNA4 EFR3A EFR3B EFTUD2 EGFL7 EGLN1 EGLN3 EGR1 EGR2 EGR3 EHBP1 EHD2 EHD3 EHD4
EHF EHHADH EHMT1 EI24 EID2B EIF1 EIF1AX EIF1B EIF2AK1 EIF2AK2 EIF2AK4 EIF2B1 EIF2B2 EIF2B3 EIF2B4 EIF2B5 EIF2D EIF2S2 EIF3A EIF3C EIF3D EIF3E EIF3J EIF3M EIF4A3
EIF4E EIF4E3 EIF4EBP1 EIF4G1 EIF4G3 EIF4H EIF5A EIF6 EIPR1 ELAC1 ELAC2 ELAPOR1 ELAPOR2 ELF2 ELF3 ELF4 ELF5 ELK1 ELK3 ELL2 ELL3 ELMO1 ELMO2 ELMOD2 ELMOD3
ELOB ELOC ELOF1 ELOVL1 ELOVL6 ELP1 ELP3 ELP4 EMC1 EMC10 EMC2 EMC3 EMC4 EMC6 EMC7 EMC9 EMCN EMD EME1 EML2 EML3 EML4 EML5 EML6 EMP1
EMP3 ENAM ENC1 ENDOD1 ENDOV ENGASE ENHO ENKD1 ENO1 ENO2 ENO3 ENO4 ENPP1 ENPP2 ENPP3 ENSA ENTPD3 ENTPD4 ENTPD5 ENTPD6 ENTPD7 ENTR1 EOGT EP300 EPB41
EPB41L5 EPCAM EPHA2 EPHA4 EPHB3 EPHB4 EPHX1 EPN2 EPOP EPOR EPPK1 EPRS1 EPS15 EPS15L1 EPS8L1 EPS8L3 EPSTI1 EPX ERAL1 ERAP1 ERBB2 ERBB3 ERC1 ERCC1 ERCC2
ERCC3 ERCC4 ERCC5 ERCC6 ERCC8 ERF ERFE ERG ERG28 ERGIC1 ERGIC3 ERI2 ERI3 ERICH1 ERLEC1 ERLIN1 ERLIN2 ERLN ERMN ERMP1 ERN1 ERO1A ERP27 ERP44 ESCO1
ESCO2 ESD ESF1 ESPL1 ESPNL ESR1 ESRP1 ESS2 ESYT1 ESYT2 ESYT3 ETAA1 ETF1 ETFB ETFBKMT ETFDH ETFRF1 ETNK1 ETNK2 ETNPPL ETS1 ETS2 ETV4 ETV5 EVA1B
EVPL EXD1 EXD2 EXO5 EXOC2 EXOC3 EXOC3L4 EXOC4 EXOC6 EXOC6B EXOC7 EXOG EXOSC1 EXOSC10 EXOSC2 EXOSC3 EXOSC4 EXOSC5 EXOSC9 EXT1 EXT2 EXTL1 EYA3 F12 F13A1
F2 F2R F2RL2 F3 F8A1 FA2H FAAH FAAP100 FAAP20 FAAP24 FABP1 FABP5 FABP9 FADD FADS1 FADS6 FAF1 FAF2 FAH FAHD1 FAHD2A FAM107B FAM110A FAM114A1 FAM117A
FAM117B FAM120B FAM124B FAM133B FAM135A FAM13A FAM13B FAM149B1 FAM151A FAM151B FAM161B FAM162B FAM163A FAM167A FAM168A FAM168B FAM169BP FAM170A FAM170B FAM171A1 FAM171A2 FAM174A FAM178B FAM181A FAM185A
FAM187A FAM187B FAM193A FAM193B FAM199X FAM204A FAM20B FAM20C FAM216A FAM219A FAM219B FAM220A FAM221B FAM222A FAM227A FAM229B FAM234A FAM241A FAM241B FAM32A FAM3A FAM3B FAM3D FAM50A FAM50B
FAM53A FAM53C FAM76A FAM81A FAM89B FAM8A1 FAM91A1 FAN1 FANCA FANCB FANCC FANCD2 FANCE FANCF FANCG FANCI FANCL FANK1 FARP1 FARP2 FARSB FASLG FASTK FASTKD1 FASTKD2
FASTKD5 FBF1 FBL FBLIM1 FBRS FBXL12 FBXL13 FBXL14 FBXL15 FBXL17 FBXL18 FBXL19 FBXL2 FBXL20 FBXL22 FBXL4 FBXL5 FBXL8 FBXL9P FBXO10 FBXO15 FBXO2 FBXO21 FBXO22 FBXO25
FBXO28 FBXO3 FBXO30 FBXO31 FBXO32 FBXO33 FBXO36 FBXO38 FBXO4 FBXO42 FBXO43 FBXO44 FBXO46 FBXO5 FBXO6 FBXO7 FBXW10 FBXW2 FBXW4 FBXW5 FBXW8 FBXW9 FCER1A FCER2 FCF1
FCGR1A FCGR2A FCGR2B FCHO1 FCHSD1 FCMR FCRL1 FCRL5 FCRLA FCSK FDFT1 FDPS FDX1 FDX2 FDXACB1 FECH FEM1A FEN1 FER FERMT1 FERMT3 FES FEZ2 FGD3 FGF11
FGF18 FGF9 FGFBP1 FGFBP3 FGFR3 FGGY FGL2 FGR FHIP2B FHIT FHL3 FHOD1 FIBP FICD FILIP1L FIMP1 FIP1L1 FIRRM FIS1 FITM1 FITM2 FIZ1 FJX1 FKBP11 FKBP14
FKBP1A FKBP2 FKBP4 FKBP5 FKBP7 FKBPL FKRP FLACC1 FLAD1 FLI1 FLII FLNA FLNB FLOT1 FLOT2 FLT3 FLT3LG FLT4 FLVCR1 FLYWCH1 FMC1 FMN2 FMNL1 FMNL2 FMNL3
FMO5 FN1 FN3KRP FNBP4 FNDC10 FNDC11 FNDC3A FNDC5 FNDC8 FNIP1 FNIP2 FNTB FOS FOSB FOSL1 FOXA3 FOXD2 FOXE3 FOXF2 FOXH1 FOXI1 FOXJ1 FOXJ2 FOXJ3 FOXK1
FOXK2 FOXO1 FOXO3 FOXO4 FOXO6 FOXP2 FOXRED1 FPGS FPGT FRA10AC1 FRAS1 FRAT1 FREY1 FRG1 FRMD6 FRMPD3 FRRS1 FRS2 FRS3 FRYL FSCN1 FTO FTSJ1 FUBP3 FUCA1
FUCA2 FURIN FUS FUT1 FUT2BP FUT7 FUT8 FUZ FXN FXR1 FXR2 FXYD4 FXYD7 FYN FYRD1 FZD2 FZD4 FZD5 FZD7 FZR1 G0S2 G3BP1 G3BP2 GAA GAB2
GABARAP GABARAPL1 GABARAPL2 GABBR1 GABPB2 GABRR2 GABRR3 GAD1 GADD45A GADD45G GADD45GIP1 GAK GAL3ST2 GAL3ST3 GALC GALE GALK2 GALNS GALNT1 GALNT11 GALNT14 GALNT15 GALNT2 GALNT6 GALNTL5
GALR3 GALT GAMT GANC GAPDH GAPDHS GAPT GAPVD1 GAR1 GARIN4 GARIN5A GARS1 GAS2 GAS2L3 GAS7 GASK1A GASK1B GAST GATAD1 GATD1 GATM GBA1 GBGT1 GBP2 GBP3
GBP5 GBP6 GBP7 GCA GCAT GCC1 GCC2 GCDH GCFC2 GCG GCGR GCH1 GCK GCLC GCLM GCM1 GCN1 GCSAM GCSH GDAP2 GDE1 GDF11 GDF2 GDF9 GDI1
GDI2 GDPD1 GDPD2 GDPD5 GDPGP1 GEMIN2 GEMIN4 GEMIN5 GEMIN6 GET3 GET4 GFI1 GFI1B GFM1 GFOD2 GFUS GGA1 GGA2 GGACT GGCT GGCX GGH GGN GGNBP1 GGT5
GGT6 GGT7 GGTA1P GHDC GHR GID8 GIMAP3P GIMAP8 GIMD1 GIN1 GINM1 GINS2 GINS3 GINS4 GIPC1 GIPC3 GJA4 GJD3 GJE1 GK5 GKN2 GLB1 GLE1 GLG1 GLI1
GLIPR1 GLIPR2 GLIS2 GLMN GLMP GLO1 GLP1R GLP2R GLRX GLRX2 GLRX3 GLS2 GLT8D1 GLTP GLUL GLYCAM1 GLYCTK GMCL1 GMDS GMEB1 GMEB2 GMFB GMFG GMIP GML
GMNN GMPPA GMPPB GNA11 GNA12 GNA15 GNAI2 GNAI3 GNAO1 GNAQ GNAT1 GNAZ GNB1L GNB2 GNE GNG12 GNG13 GNG2 GNG3 GNG5 GNG7 GNGT1 GNPDA1 GNPNAT1 GNPTAB
GNPTG GNS GOLGA1 GOLGA3 GOLGA4 GOLGA5 GOLGA7 GOLGB1 GOLM1 GOLM2 GOLPH3 GOLPH3L GON4L GOPC GORASP1 GORASP2 GOSR1 GOT1 GOT1L1 GP1BB GP5 GP9 GPAA1 GPAM GPAT2
